Gene set: stub1
Species: Homo sapiens
Database: Harmonizome dataset GeneRIF Biological Term Annotations
Description: STIP1 homology and U-box containing protein 1, E3 ubiquitin protein ligase. This gene encodes a protein containing tetratricopeptide repeat and a U-box that functions as a ubiquitin ligase/cochaperone. The encoded protein binds to and ubiquitinates shock cognate 71 kDa protein (Hspa8) and DNA polymerase beta (Polb), among other targets. Mutations in this gene cause spinocerebellar ataxia, autosomal recessive 16. Alternative splicing results in multiple transcript variants. There is a pseudogene for this gene on chromosome 2. [provided by RefSeq, Jun 2014] (NCBI Entrez Gene Database, 10273)
Set type: biological term
Association: gene-biological term associations from literature-supported statements describing functions of genes
Measurement: association by literature curation

Genes (5):
FOXP3 HIF1A STUB1 HSPA8 CARD11
